Organism: Canis lupus familiaris
Source: Gene Ontology annotations
Aspect: cellular component
Evidence codes: IBA biological aspect of ancestor; IEA electronic annotation; ISS sequence or structural similarity

Genes annotated directly (4):
- A0A8I3NLR5: part of, IEA; IBA
- PSMB8: part of, IEA; ISS
- A0A8I3S3W4: part of, IEA; IBA
- PSMB1: part of, IEA; IBA

Genes annotated directly: part of, IEA (30):
A0A8I3MFE6, A0A8I3MY25, A0A8I3NBV3, A0A8I3NQP5, A0A8I3P4P9, A0A8I3PDH7, A0A8I3PJW0, A0A8I3PTK5, A0A8I3PX29, A0A8I3RWS2, A0A8I3S6T2, LOC100686569, LOC102152879, LOC119879604, PSMA1, PSMA2, PSMA3, PSMA4, PSMA5, PSMA7, PSMA8, PSMB10, PSMB11, PSMB2, PSMB3,
PSMB4, PSMB5, PSMB6, PSMB7, PSMB9

GO term: proteasome core complex
A multisubunit barrel shaped endoprotease complex, which is the core of the proteasome complex.
Identifier: GO:0005839
Synonyms: macropain
Parent terms: is a intracellular protein-containing complex; is a catalytic complex; part of proteasome complex
Child terms with annotated genes: proteasome core complex, alpha-subunit complex (18); proteasome core complex, beta-subunit complex (7)
